Organism: Homo sapiens
Source: miEAA, miRTarBase mature

microRNAs (3):
- hsa-miR-146a-5p
- hsa-miR-502-5p
- hsa-miR-942-5p

microRNA set: IFI27
